Organism: Homo sapiens
Source: Harmonizome dataset LOCATE Curated Protein Localization Annotations
Set type: cellular component
Association: protein-cellular component associations from low-throughput or high-throughput protein localization assays
Measurement: association by data aggregation

Genes (212):
ABCA2 ABCA5 ABCB9 ABCC1 ACP2 ACP5 ACRV1 AGA ALOX15B ANKFY1 AOAH APOA5 APP AQP4 ARSA ARSB ARSD ASAH1 ASGR1 ASGR2 ATP5F1B ATP6V0C ATP6V1A ATP6V1B2 ATP6V1E1
ATP6V1G1 ATRAID BACE1 BHMT2 BID BRI3 C1GALT1 CAMLG CANX CD14 CD1E CD209 CD3G CD63 CD68 CHMP4A CLCN7 CLN3 CST7 CTBS CTNS CTSA CTSB CTSC CTSD
CTSF CTSG CTSH CTSK CTSL CTSO CTSS CTSV CTSZ CYB5A CYBA CYTH1 CYTH2 DAPK2 DCTN2 DIABLO DNASE2 DPP7 DYNC1H1 EDNRB ENTPD4 ENTPD7 FAM193A FKBP2 FLOT1
FLOT2 FN1 FUCA2 GAA GALC GBA1 GGH GLA GLB1 GM2A GNS GPR143 GUSB HASPIN HAX1 HCK HEXA HEXB HLA-DMA HLA-DOA HLA-DOB HPSE HS2ST1 HYAL2 IAPP
IDS IDUA IFI27 IFI30 IFITM3 IPO4 ITM2C KIF1B KTN1 LAMP1 LAMP2 LAMTOR2 LAPTM4A LAPTM4B LAT LDLR LGMN LIPA LMAN2 LYST LYZL2 MAN2B1 MANBA MAST3 MBTPS1
MCOLN1 MFSD8 MGST1 MMD MON1B MTARC2 NAAA NAGA NAGLU NAPA NDST1 NEU1 NEU4 NIPSNAP1 NPC1 NPC2 OCRL PAQR8 PARM1 PARP14 PEBP4 PGRMC1 PIK3R2 PLA2G15 PLEKHF2
PPT1 PRCP PRDX5 PRDX6 PRTN3 PSAP PSAPL1 RAB2A RAB7B RAC1 RAMP2 RAMP3 RAP1A REN RILP RNF115 SCARB2 SCP2 SEBOX SELE SERPINA1 SIDT2 SLC11A1 SLC11A2 SLC17A5
SLC2A11 SLC31A2 SLC36A1 SLC39A8 SMPD1 SNX16 SPACA1 SPESP1 SPNS1 SPPL2B SPRY2 ST13 STX7 SYT2 SYT7 TIAL1 TM9SF1 TM9SF2 TMEM192 TMEM9 TNFSF10 TOLLIP TPP1 TRIM14 TRIM23
VAMP7 VAMP8 VMA21 VPS11 VPS16 VPS18 VPS33A VPS35 VPS39 VTI1B WDR48 ZNRF2

Gene list: lytic vacuole
A vacuole that is maintained at an acidic pH and which contains degradative enzymes, including a wide variety of acid hydrolases. (Gene Ontology, GO_0000323)
Link: http://locate.imb.uq.edu.au/searchpages/HumanGO:0000323.shtml
